prephenate dehydrogenase (NAD+) activity
Candida tropicalis MYA-3404, Gene Ontology annotations

Catalysis of the reaction: NAD+ + prephenate = (4-hydroxyphenyl)pyruvate + CO2 + NADH.

Identifier: GO:0008977
Parent terms: is a oxidoreductase activity, acting on the CH-CH group of donors, NAD or NADP as acceptor
Aspect: molecular function
Evidence codes: IEA electronic annotation

Genes annotated directly (1):
- TYR1 (prephenate dehydrogenase (NADP(+))): enables, IEA
